# multiple endocrine neoplasia type 2A

Organism: Drosophila melanogaster
Source: Alliance of Genome Resources disease annotations
Evidence codes: IEA electronic annotation

A multiple endocrine neoplasia characterized by medullary carcinoma of the thyroid, pheochromocytoma, hyperparathyroidism, and occasionally cutaneous lichen amyloidosis.

Associated genes (1):
- Ret (Ret oncogene): implicated, CEA (P{GMR-Ret.MEN2A}unspecified) PMID:15965261; CEC (P{GMR-Ret.MEN2A}unspecified) PMID:24676055; CEC (P{UAS-Ret.MEN2A}unspecified) PMID:24676055; 1 more | implicated via orthology, IEA based on RET (Hsa)

Identifier: DOID:0050430
Synonyms: FMTC AND UNCLASSIFIED; MEA 2A; MEA IIa; MEN 2a; MEN2a; MEN 2A syndrome
Parent terms: is a autosomal dominant disease; is a multiple endocrine neoplasia
Child terms with annotated genes: familial medullary thyroid carcinoma (1)
